mannose-1-phosphate guanylyltransferase (GTP) activity
Macaca mulatta, Gene Ontology annotations

Catalysis of the reaction: alpha-D-mannose 1-phosphate + GTP = diphosphate + GDP-alpha-D-mannose.

Identifier: GO:0004475
Synonyms: GTP:mannose-1-phosphate guanylyltransferase activity
Parent terms: is a guanylyltransferase activity
Aspect: molecular function
Evidence codes: IBA biological aspect of ancestor; IEA electronic annotation

Genes annotated directly (1):
- GMPPB (GDP-mannose pyrophosphorylase B): enables, IEA; IBA
